microRNA set: regulation of phosphatidylinositol 3-kinase activity (GO:0043551)
Species: Mus musculus
Database: miEAA, GO Annotations indirect mature

microRNAs (32):
mmu-miR-15a-5p, mmu-miR-466i-5p, mmu-miR-466d-5p, mmu-miR-297a-5p, mmu-miR-19b-3p, mmu-miR-381-3p, mmu-miR-466l-3p, mmu-miR-124-3p, mmu-miR-466f-3p, mmu-miR-466m-3p, mmu-miR-5101, mmu-miR-126a-3p, mmu-miR-223-3p, mmu-miR-344f-3p, mmu-miR-873a-5p, mmu-miR-425-5p, mmu-miR-466o-3p, mmu-miR-362-3p, mmu-miR-3095-5p, mmu-miR-539-3p, mmu-miR-340-5p, mmu-miR-466k, mmu-miR-208a-5p, mmu-miR-329-3p, mmu-miR-669f-3p,
mmu-miR-466l-5p, mmu-miR-878-5p, mmu-miR-3078-5p, mmu-miR-26a-5p, mmu-miR-103-3p, mmu-miR-466i-3p, mmu-miR-669b-5p
